Organism: Homo sapiens
Source: Human Phenotype Ontology gene annotations

Genes with this phenotype in their diseases (1):
- FOXP2 (forkhead box P2): 7q31 microdeletion syndrome (ORPHA:251061, occasional)

Further genes annotated to more specific terms (17):
- ADCY1 (adenylate cyclase 1)
- PRG4 (proteoglycan 4)
- NDE1 (nudE neurodevelopment protein 1)
- GIPC3 (GIPC PDZ domain containing family member 3)
- IARS2 (isoleucyl-tRNA synthetase 2, mitochondrial)
- HGF (hepatocyte growth factor)
- IGF1 (insulin like growth factor 1)
- SARDH (sarcosine dehydrogenase)
- ESPN (espin)
- GJB2 (gap junction protein beta 2)
- SETBP1 (SET binding protein 1)
- COCH (cochlin)
- GJB6 (gap junction protein beta 6)
- RIPOR2 (RHO family interacting cell polarization regulator 2)
- CDH23 (cadherin related 23)
- MARVELD2 (MARVEL domain containing 2)
- TIMM8A (translocase of inner mitochondrial membrane 8A)

Phenotype: Childhood onset sensorineural hearing impairment
Sensorineural hearing impairment with childhood onset.
Identifier: HP:0011474
Parent terms: is a Sensorineural hearing impairment
Child terms with annotated genes: Prelingual sensorineural hearing impairment (12); Postlingual sensorineural hearing impairment (2); Infantile sensorineural hearing impairment (4)
